Organism: Homo sapiens
Source: KEA3, ARCHS4.coexp library
Content: genes co-expressed with the kinase across public RNA-seq samples

Co-expressed genes (300):
ABL2, ACOD1, ACSL1, ADA, ADGRE2, ADORA2A, AKR1C7P, AMPD3, ANXA5, AQP9, ARFGAP3, ARL8B, ARPC4-TTLL3, ATG7, ATP13A3, ATP6V0B, ATP6V1B2, ATP6V1F, B3GNT5, BACH1, BANP, BCL2A1, BID, C1QA, C1QC,
C3AR1, C5AR1, CAPG, CASP1, CASP5, CCL2, CCL20, CCL3, CCL3L1, CCL3L3, CCL4, CCL4L2, CCL7, CCR1, CCR5, CCRL2, CD14, CD274, CD300C, CD300E, CD40, CD48, CD53, CD58, CD68,
CD80, CD83, CD86, CDC42EP2, CDKN1A, CEBPB, CH25H, CLCF1, CLEC12A, CLEC4E, CLEC5A, CLEC7A, CMTM6, COMMD5, CREG1, CREM, CRLF2, CSF1R, CSF2RA, CSF3, CSRNP1, CTSL, CXCL16, CXCL2, CXCL3,
CXCL8, CYB561A3, DDX60L, DENND5A, DHRS9, DHX58, DNAJB9, DOT1L, DRAM1, DUSP5, DUSP8P5, EBI3, EGR2, EHD1, EMILIN2, EMP3, ETS2, FCAR, FCER1G, FCGRT, FMNL3, FNIP2, FOLR2, FRMD7, FTL,
G0S2, GAPDHP14, GCH1, GK, GLA, GLIPR1, GPR132, GPR137B, GPR34, GPR84, GPX1, GSTO1, HAVCR2, HBEGF, HCAR2, HCAR3, HCK, HLA-DRB1, HLX, ICAM1, ID2, IER3, IFI30, IFI35, IFNGR2,
IGSF6, IL10, IL10RA, IL12B, IL15, IL1A, IL1B, IL1RN, IL27, IL36G, IL36RN, IL3RA, IL6, IL6R, IL7, INSIG1, IRAK3, ISG20, ITGAX, KMO, KYNU, LACTB, LAPTM5, LCP2, LGALS3,
LGMN, LHFPL2, LILRA3, LILRB1, LILRB4, LIPN, LY86, LYN, MAFB, MAFG, MAP2K3, MAP3K8, MCOLN2, METRNL, MFSD2A, MGAT1, MMP19, MS4A7, MSC, MTF1, NAMPTP1, NANS, NFKB2, NFKBIA, NFKBID,
NFKBIE, NINJ1, NIPAL4, NLRP3, NPL, NRIP3, NSMAF, NUMB, OGFRL1, OLR1, OSGIN1, OSM, P2RX4, PANX1, PCNPP3, PELI1, PFKFB3, PID1, PIK3AP1, PIK3R5, PILRA, PIM3, PLA2G7, PLAUR, PLEK,
PLEKHB2, PLEKHO2, PLK3, PLSCR1, PNP, PPIF, PPP1R15A, PRELID2P1, PSAP, PSEN1, PSTPIP2, PTGS2, PTPRE, RAB20, RAB7B, RELB, RHBDF2, RILPL2, RIPK2, RIT1, RNF13, RNF144B, RNF19B, RP2, RPS27P16,
RPSAP50, RSAD2, SAMSN1, SERPINB2, SERPINB8, SERTAD1, SFR1, SGK1, SGPP2, SH2B3, SIGLEC18P, SIGLEC9, SLAMF7, SLC11A1, SLC15A3, SLC22A1, SLC2A5, SLC2A6, SLC31A2, SLC39A8, SLC43A2, SLC43A3, SLC7A11, SLC7A7, SNX10,
SNX8, SNX9, SOCS3, SOD2, SPHK1, SPP1, SQOR, SRC, SRGN, ST3GAL6, STX11, SUSD6, TALDO1, TBXAS1, TFEC, TICAM1, TLR2, TLR4, TM4SF19, TM4SF19-DYNLT2B, TMEM106A, TMEM52B, TMIGD3, TNF, TNFAIP2,
TNFAIP6, TNFAIP8, TNFRSF1B, TNFSF15, TNFSF18, TNIP1, TNIP3, TOM1, TPRA1, TRAF1, TREM1, TREM2, TRGV6, TSLP, TYROBP, UBE2FP1, UPP1, USP12, USP18, VSIG4, ZC3H12A, ZC3H12C, ZNF267, ZNF622, ZPR1P1

Kinase: IRAK2 (interleukin 1 receptor associated kinase 2)
